Organism: Mus musculus
Source: miEAA, miRTarBase mature

microRNAs (1):
- mmu-miR-26a-5p

microRNA set: Tob1
